Organism: Homo sapiens
Source: Human Phenotype Ontology gene annotations

Genes with this phenotype in their diseases (9):
- EHMT1 (euchromatic histone lysine methyltransferase 1): Kleefstra syndrome 1 (OMIM:610253, very rare)
- FLNA (filamin A): Melnick-Needles syndrome (OMIM:309350, 2/2)
- GMNN (geminin DNA replication inhibitor): Meier-Gorlin syndrome 6 (OMIM:616835, 1/3)
- IDS (iduronate 2-sulfatase): mucopolysaccharidosis type 2 (OMIM:309900)
- POLR1A (RNA polymerase I subunit A): acrofacial dysostosis Cincinnati type (OMIM:616462, 1/1)
- RAC1 (Rac family small GTPase 1): intellectual developmental disorder, autosomal dominant 48 (OMIM:617751, 1/7); Microcephaly-corpus callosum and cerebellar vermis hypoplasia-facial dysmorphism-intellectual disability syndrome (ORPHA:500159, occasional)
- SCUBE3 (signal peptide, CUB domain and EGF like domain containing 3): short stature, facial dysmorphism, and skeletal anomalies with or without cardiac anomalies 2 (OMIM:619184, 1/15)
- SLC26A2 (solute carrier family 26 member 2): Atelosteogenesis type II (ORPHA:56304, frequent)
- SOX9 (SRY-box transcription factor 9): Campomelic dysplasia (ORPHA:140, very frequent); campomelic dysplasia (OMIM:114290)

Phenotype: Tracheobronchomalacia
Weakness of the cartilage in the trachea and the bronchi, resulting in a floppy (non-rigid) airway. Affected persons may have difficulties to maintain patency of the airways.
Identifier: HP:0002786
Parent terms: is a Tracheomalacia; is a Bronchomalacia
